# abnormal circadian temperature homeostasis

Organism: Mus musculus
Source: Mouse Genome Informatics, Mammalian Phenotype annotations of single-gene genotypes

any anomaly in the process in which an organism modulates its internal body temperature at different values with a regularity of approximately 24 hours

Genes whose perturbation gives this phenotype (15):
- Per2 (period circadian clock 2): Per2<tm1Drw>/Per2<tm1Drw> PMID:15031135
- Hcrt (hypocretin): Hcrt<tm1Ywa>/Hcrt<tm1Ywa> PMID:16556901
- Idua (iduronidase, alpha-L): Idua<tm1Efn>/Idua<tm1Efn> PMID:15979918
- Clock (clock circadian regulator): Clock<m1Jt>/Clock<m1Jt> PMID:11388430
- Hrh3 (histamine receptor H3): Hrh3<tm1Twl>/Hrh3<tm1Twl> PMID:12130692
- Bsx (brain specific homeobox): Bsx<tm1Tre>/Bsx<tm1Tre> PMID:17550780
- Acot13 (acyl-CoA thioesterase 13): Acot13<tm1Deco>/Acot13<tm1Deco> PMID:24072708
- Pparg (peroxisome proliferator activated receptor gamma): Pparg<tm1.1Auw>/Pparg<tm1.1Auw> PMID:19117549
- Lepr (leptin receptor): Lepr<m5Btlr>/Lepr<m5Btlr> PMID:19582570
- Mchr1 (melanin-concentrating hormone receptor 1): Mchr1<tm1Dgam>/Mchr1<tm1Dgam> PMID:15130877
- Nox3 (NADPH oxidase 3): Nox3<het>/Nox3<het> PMID:12434016
- Pou4f3 (POU domain, class 4, transcription factor 3): Pou4f3<tm1Rsd>/Pou4f3<tm1Rsd> PMID:12466504
- Prokr2 (prokineticin receptor 2): Prokr2<tm1Brd>/Prokr2<tm1Brd> PMID:17202262
- Nr1d1 (nuclear receptor subfamily 1, group D, member 1): Nr1d1<tm1Ven>/Nr1d1<tm1Ven> PMID:24162845
- Oma1 (OMA1 zinc metallopeptidase): Oma1<tm1Otin>/Oma1<tm1Otin> PMID:22433842

Identifier: MP:0011020
Synonyms: abnormal circadian regulation of body temperature; abnormal circadian thermoregulation
Parent terms: is a abnormal body temperature homeostasis
